Organism: Homo sapiens
Source: Harmonizome dataset HMDB Metabolites of Enzymes
Set type: metabolite
Association: protein-metabolite associations by manual literature curation
Measurement: association by literature curation

Genes (34):
APOA1, APOA4, APOA5, APOB, APOC3, APOE, CD36, CEL, CES1, CETP, CPT1A, CPT1B, CPT2, DGAT1, DGAT2, LIPA, LIPC, LIPE, LIPF, LIPG, LPL, MGLL, MOGAT1, MOGAT2, MOGAT3,
MTTP, P4HB, PLB1, PNLIP, PNLIPRP1, PNLIPRP2, PNPLA3, PNPLA4, SLC27A1

Set: TG(22:2(13Z,16Z)/20:3(5Z,8Z,11Z)/22:5(7Z,10Z,13Z,16Z,19Z))
Link: http://www.hmdb.ca/metabolites/HMDB54468
